positive regulation of macroautophagy
Homo sapiens, Harmonizome dataset GO Biological Process Annotations 2023

Any process, such as recognition of nutrient depletion, that activates or increases the rate of macroautophagy to bring cytosolic macromolecules to the vacuole/lysosome for degradation. (Gene Ontology, GO_0016239)

Link: http://amigo.geneontology.org/amigo/term/GO_0016239
Set type: biological process
Association: gene-biological process associations from curated gene annotations
Measurement: association by literature curation

Genes (65):
TBK1, RNF31, IKBKG, SNX4, GNAI3, RAB3GAP1, PINK1, HTT, WAC, SLC25A5, SNX7, LARP1, SNX33, SESN2, WDR45, C9orf72, TRIM13, RAB3GAP2, SCOC, PIP4K2B, TOM1, TSC2, DCN, GPSM1, BAG3,
ATG2A, OPTN, FYCO1, SIRT1, SMCR8, AMBRA1, IL4, SNX18, PRKAA2, LACRT, SH3GLB1, PIP4K2C, IRGM, GDF1, PAFAH1B2, WIPI1, ADRB2, HSPB8, BNIP3, SESN3, RALB, WDR24, SPTLC2, UVRAG, VPS13D,
PIP4K2A, STING1, BNIP3L, MAP3K7, CALCOCO2, SUPT5H, KDR, SPTLC1, SLC25A4, LRSAM1, MOAP1, EPM2A, RUFY4, SESN1, ELAPOR1
